Mycoplasma suis: curated Gene Ontology annotations
Source: UniProt-GOA
Evidence codes: IPI physical interaction

protein binding (molecular function, GO:0005515)
- g1 (Glyceraldehyde-3-phosphate dehydrogenase): enables, IPI with UniProtKB:Q6QAQ1 PMID:25344885; enables, IPI with UniProtKB:Q6QAQ1 (occurs in host cell surface) PMID:25344885
